# catechol TTD 00002709

Organism: Homo sapiens
Source: Enrichr library DSigDB
Set type: genes related to a drug: targets, kinase assay hits, perturbation signatures and literature links
Resource: http://tanlab.ucdenver.edu/DSigDB/DSigDBv1.0/

Genes (27):
- FEN1 (flap structure-specific endonuclease 1)
- CA12 (carbonic anhydrase 12)
- HSP90AA1 (heat shock protein 90 alpha family class A member 1)
- POLK (DNA polymerase kappa)
- RECQL (RecQ like helicase)
- APEX1 (apurinic/apyrimidinic endodeoxyribonuclease 1)
- KDM4E (lysine demethylase 4E)
- POLB (DNA polymerase beta)
- POLI (DNA polymerase iota)
- CA4 (carbonic anhydrase 4)
- NFE2L2 (NFE2 like bZIP transcription factor 2)
- KDM4A (lysine demethylase 4A)
- ESR1 (estrogen receptor 1)
- HSD17B10 (hydroxysteroid 17-beta dehydrogenase 10)
- GLS (glutaminase)
- EHMT2 (euchromatic histone lysine methyltransferase 2)
- ALDH1A1 (aldehyde dehydrogenase 1 family member A1)
- NR3C1 (nuclear receptor subfamily 3 group C member 1)
- HIF1A (hypoxia inducible factor 1 subunit alpha)
- MPHOSPH8 (M-phase phosphoprotein 8)
- AHR (aryl hydrocarbon receptor)
- ALOX15 (arachidonate 15-lipoxygenase)
- CA2 (carbonic anhydrase 2)
- CYP19A1 (cytochrome P450 family 19 subfamily A member 1)
- MTOR (mechanistic target of rapamycin kinase)
- L3MBTL1 (L3MBTL histone methyl-lysine binding protein 1)
- HPGD (15-hydroxyprostaglandin dehydrogenase)
